# purine ribonucleoside triphosphate binding

Organism: Xenopus laevis
Source: Gene Ontology annotations
Aspect: molecular function
Further genes annotated only to more specific terms: 1870
Evidence codes: IEA electronic annotation

Binding to a purine ribonucleoside triphosphate, a compound consisting of a purine base linked to a ribose sugar esterified with triphosphate on the sugar.

Genes annotated directly (2):
- dapk1.L (death associated protein kinase 1 L homeolog): enables, IEA
- dapk1.S (death associated protein kinase 1 S homeolog): enables, IEA

Identifier: GO:0035639
Parent terms: is a nucleoside phosphate binding
Child terms with annotated genes: ATP binding (1435); GTP binding (442)
